microRNA set: AGAGGAG
Species: Mus musculus
Database: miEAA, miRBase Seed family mature

microRNAs (1):
mmu-miR-7086-5p
